Organism: Homo sapiens
Source: miEAA, GO Annotations indirect mature

microRNAs (324):
hsa-miR-155-5p hsa-miR-373-3p hsa-miR-196a-5p hsa-miR-33a-3p hsa-miR-1266-3p hsa-miR-561-3p hsa-miR-1468-5p hsa-miR-6890-5p hsa-miR-6514-5p hsa-miR-24-3p hsa-miR-363-3p hsa-miR-25-5p hsa-miR-6081 hsa-miR-421 hsa-miR-205-3p hsa-miR-2052 hsa-miR-612 hsa-miR-661 hsa-miR-3155b hsa-miR-520c-3p hsa-miR-23c hsa-miR-4433a-3p hsa-miR-215-5p hsa-miR-7155-3p hsa-miR-6499-3p
hsa-miR-4534 hsa-miR-7159-5p hsa-miR-5093 hsa-miR-1343-3p hsa-miR-650 hsa-miR-3686 hsa-miR-3180 hsa-miR-6516-5p hsa-miR-6736-3p hsa-miR-302f hsa-miR-4294 hsa-miR-496 hsa-miR-1268a hsa-miR-182-5p hsa-miR-153-5p hsa-miR-6716-5p hsa-miR-7114-5p hsa-miR-196a-3p hsa-miR-3646 hsa-miR-1976 hsa-miR-6870-3p hsa-miR-193b-5p hsa-miR-148b-5p hsa-miR-616-5p hsa-miR-1184
hsa-miR-5196-3p hsa-miR-6890-3p hsa-miR-518a-5p hsa-miR-4672 hsa-miR-1910-5p hsa-miR-539-5p hsa-miR-32-5p hsa-miR-143-5p hsa-miR-4770 hsa-miR-520g-3p hsa-miR-7156-3p hsa-miR-3664-5p hsa-miR-329-3p hsa-miR-18a-3p hsa-miR-4537 hsa-miR-6852-5p hsa-miR-658 hsa-miR-122-5p hsa-miR-665 hsa-miR-5571-5p hsa-miR-6864-3p hsa-miR-466 hsa-miR-3168 hsa-miR-23b-5p hsa-miR-4778-5p
hsa-miR-5587-5p hsa-miR-6794-3p hsa-miR-1915-3p hsa-miR-23b-3p hsa-miR-6807-5p hsa-miR-4639-3p hsa-miR-6721-5p hsa-miR-6072 hsa-miR-302b-3p hsa-miR-501-5p hsa-miR-579-3p hsa-miR-4748 hsa-miR-3663-5p hsa-miR-21-5p hsa-miR-3199 hsa-miR-130a-5p hsa-miR-8485 hsa-miR-106b-5p hsa-miR-4668-5p hsa-miR-371a-5p hsa-miR-2116-5p hsa-miR-5193 hsa-miR-4485-5p hsa-miR-3187-5p hsa-miR-23a-5p
hsa-miR-30e-5p hsa-miR-5189-5p hsa-miR-3978 hsa-miR-1250-3p hsa-miR-101-3p hsa-miR-150-5p hsa-miR-939-3p hsa-miR-1268b hsa-miR-892a hsa-miR-660-3p hsa-miR-365b-5p hsa-miR-4794 hsa-miR-6764-5p hsa-miR-4522 hsa-miR-766-3p hsa-miR-513c-5p hsa-miR-759 hsa-miR-367-3p hsa-miR-3613-3p hsa-miR-7107-5p hsa-miR-873-3p hsa-miR-3713 hsa-miR-4279 hsa-miR-200a-3p hsa-miR-92b-3p
hsa-miR-520a-3p hsa-miR-7854-3p hsa-miR-7703 hsa-miR-520b-3p hsa-miR-8081 hsa-miR-302c-3p hsa-miR-498-5p hsa-miR-4688 hsa-miR-320a-3p hsa-miR-106a-5p hsa-miR-3196 hsa-miR-582-5p hsa-miR-377-5p hsa-miR-6891-3p hsa-miR-3198 hsa-miR-365a-5p hsa-miR-3115 hsa-miR-335-3p hsa-miR-548aw hsa-miR-6510-3p hsa-miR-512-3p hsa-miR-515-5p hsa-miR-186-5p hsa-miR-527 hsa-miR-23a-3p
hsa-miR-2113 hsa-miR-4722-3p hsa-miR-6808-5p hsa-miR-30d-3p hsa-miR-3136-3p hsa-miR-4464 hsa-miR-520d-3p hsa-miR-3941 hsa-miR-514b-5p hsa-miR-362-3p hsa-miR-4715-3p hsa-miR-3180-3p hsa-miR-5698 hsa-miR-6840-3p hsa-miR-3170 hsa-miR-3612 hsa-miR-6874-3p hsa-miR-484 hsa-miR-1283 hsa-miR-1267 hsa-miR-1289 hsa-miR-4747-5p hsa-miR-4325 hsa-miR-615-3p hsa-miR-5696
hsa-miR-519d-3p hsa-miR-567 hsa-miR-664a-5p hsa-miR-6860 hsa-miR-6843-3p hsa-miR-7108-5p hsa-miR-30c-5p hsa-miR-26b-3p hsa-miR-6855-5p hsa-miR-4677-5p hsa-miR-1227-3p hsa-miR-1305 hsa-miR-371b-5p hsa-miR-6787-3p hsa-miR-1304-5p hsa-miR-1285-3p hsa-miR-4329 hsa-miR-4708-5p hsa-miR-141-3p hsa-miR-4735-5p hsa-miR-580-3p hsa-miR-4309 hsa-miR-629-3p hsa-miR-4781-3p hsa-miR-664a-3p
hsa-miR-6849-3p hsa-miR-4793-5p hsa-miR-8052 hsa-miR-6801-5p hsa-miR-508-5p hsa-miR-16-5p hsa-miR-4775 hsa-miR-4719 hsa-miR-5693 hsa-miR-5089-5p hsa-miR-22-5p hsa-miR-20a-5p hsa-miR-3672 hsa-miR-4740-3p hsa-miR-5589-5p hsa-miR-7851-3p hsa-miR-590-3p hsa-miR-193b-3p hsa-miR-3148 hsa-miR-3652 hsa-miR-3135b hsa-miR-6792-3p hsa-miR-922 hsa-miR-6749-3p hsa-miR-2276-3p
hsa-miR-17-5p hsa-miR-20b-5p hsa-miR-6512-3p hsa-miR-4731-5p hsa-miR-25-3p hsa-miR-4722-5p hsa-miR-223-5p hsa-miR-6871-5p hsa-miR-509-5p hsa-miR-6867-5p hsa-miR-129-5p hsa-miR-6088 hsa-miR-6848-3p hsa-miR-4716-5p hsa-miR-610 hsa-miR-30a-3p hsa-miR-6086 hsa-miR-409-3p hsa-miR-6789-3p hsa-miR-373-5p hsa-miR-519e-5p hsa-miR-943 hsa-miR-4742-3p hsa-miR-340-3p hsa-miR-6507-5p
hsa-miR-4766-5p hsa-miR-6727-3p hsa-miR-372-5p hsa-miR-574-5p hsa-miR-10a-3p hsa-miR-509-3-5p hsa-miR-603 hsa-miR-187-5p hsa-miR-619-3p hsa-miR-6778-3p hsa-miR-136-5p hsa-miR-5681a hsa-miR-4418 hsa-miR-411-5p hsa-miR-1304-3p hsa-miR-5196-5p hsa-miR-6747-3p hsa-miR-520e-3p hsa-miR-5001-3p hsa-miR-1234-3p hsa-miR-450b-5p hsa-miR-1228-3p hsa-miR-505-3p hsa-miR-192-5p hsa-miR-5586-3p
hsa-miR-6893-5p hsa-miR-372-3p hsa-miR-1827 hsa-miR-6783-3p hsa-miR-4760-3p hsa-miR-3155a hsa-miR-6874-5p hsa-miR-4641 hsa-miR-6741-5p hsa-miR-6720-5p hsa-miR-6506-5p hsa-miR-30e-3p hsa-miR-526b-3p hsa-miR-6832-5p hsa-miR-655-5p hsa-miR-663b hsa-miR-134-3p hsa-miR-455-3p hsa-miR-203a-3p hsa-miR-455-5p hsa-miR-8055 hsa-miR-4691-5p hsa-miR-6124 hsa-miR-520h hsa-miR-6827-3p
hsa-miR-93-5p hsa-miR-6077 hsa-miR-1287-5p hsa-miR-1226-3p hsa-miR-619-5p hsa-miR-5588-3p hsa-miR-302a-3p hsa-miR-6131 hsa-miR-8082 hsa-miR-143-3p hsa-miR-548g-3p hsa-miR-302e hsa-miR-940 hsa-miR-92a-3p hsa-miR-6816-5p hsa-miR-432-5p hsa-miR-5584-3p hsa-miR-5680 hsa-miR-504-3p hsa-miR-6765-3p hsa-miR-302d-3p hsa-miR-186-3p hsa-miR-4430 hsa-miR-664b-3p

microRNA set: mitochondrial respiratory chain complex III assembly (GO:0034551)
